Human papillomavirus type 144 regulatory protein (gene: E2)
Homo sapiens, Enrichr library Virus-Host PPI P-HIPSTer 2020

Set type: human proteins that interact, or are predicted to interact, with a virus or viral protein
Resource: http://phipster.org/

Genes (45):
- ABI1 (abl interactor 1)
- APC (APC regulator of Wnt signaling pathway)
- APP (amyloid beta precursor protein)
- ARHGEF4 (Rho guanine nucleotide exchange factor 4)
- ATM (ATM serine/threonine kinase)
- BAG3 (BAG cochaperone 3)
- BRD4 (bromodomain containing 4)
- CD8A (CD8 subunit alpha)
- CDK2 (cyclin dependent kinase 2)
- CSNK2A1 (casein kinase 2 alpha 1)
- CTNNB1 (catenin beta 1)
- DIAPH1 (diaphanous related formin 1)
- ELAVL1 (ELAV like RNA binding protein 1)
- ENAH (ENAH actin regulator)
- EP300 (EP300 lysine acetyltransferase)
- ESR1 (estrogen receptor 1)
- ESR2 (estrogen receptor 2)
- EVL (Enah/Vasp-like)
- EZR (ezrin)
- FASLG (Fas ligand)
- FMNL1 (formin like 1)
- FN1 (fibronectin 1)
- GRB2 (growth factor receptor bound protein 2)
- GSK3B (glycogen synthase kinase 3 beta)
- HSP90AA1 (heat shock protein 90 alpha family class A member 1)
- HSPA4 (heat shock protein family A (Hsp70) member 4)
- LRRK2 (leucine rich repeat kinase 2)
- PDE4D (phosphodiesterase 4D)
- RB1 (RB transcriptional corepressor 1)
- RBL1 (RB transcriptional corepressor like 1)
- RBL2 (RB transcriptional corepressor like 2)
- SFN (stratifin)
- SRC (SRC proto-oncogene, non-receptor tyrosine kinase)
- SRPK2 (SRSF protein kinase 2)
- STAT1 (signal transducer and activator of transcription 1)
- STAT3 (signal transducer and activator of transcription 3)
- TRIB3 (tribbles pseudokinase 3)
- VARS1 (valyl-tRNA synthetase 1)
- WASF1 (WASP family member 1)
- YWHAB (tyrosine 3-monooxygenase/tryptophan 5-monooxygenase activation protein beta)
- YWHAE (tyrosine 3-monooxygenase/tryptophan 5-monooxygenase activation protein epsilon)
- YWHAG (tyrosine 3-monooxygenase/tryptophan 5-monooxygenase activation protein gamma)
- YWHAH (tyrosine 3-monooxygenase/tryptophan 5-monooxygenase activation protein eta)
- YWHAQ (tyrosine 3-monooxygenase/tryptophan 5-monooxygenase activation protein theta)
- YWHAZ (tyrosine 3-monooxygenase/tryptophan 5-monooxygenase activation protein zeta)
